Organism: Homo sapiens
Source: Harmonizome dataset DGIdb Drug Targets 2026
Set type: drug
Association: protein-drug associations by data aggregation and curation
Measurement: association by data aggregation

Genes (5):
CXCR3 CCR1 CCR3 CCR2 CCR5

Gene set: CCL7
chemokine (C-C motif) ligand 7. This gene encodes monocyte chemotactic protein 3, a secreted chemokine which attracts macrophages during inflammation and metastasis. It is a member of the C-C subfamily of chemokines which are characterized by having two adjacent cysteine residues. The protein is an in vivo substrate of matrix metalloproteinase 2, an enzyme which degrades components of the extracellular matrix. This gene is part of a cluster of C-C chemokine family members on chromosome 17q. [provided by RefSeq, Jul 2008] (NCBI Entrez Gene Database, 6354)
Link: https://dgidb.org/results?searchType=drug&searchTerms=CCL7
